# Parkinson's disease 22

Organism: Drosophila melanogaster
Source: Alliance of Genome Resources disease annotations
Evidence codes: IEA electronic annotation

A late onset Parkinson's disease that has material basis in autosomal dominant inheritance of heterozygous mutation in the CHCHD2 gene, which encodes coiled-coil-helix-coiled-coil-helix domain containing protein 2, on chromosome 7p11.2.

Associated genes (1):
- Chchd2 (Coiled-coil-helix-coiled-coil-helix domain containing 2): implicated, CEC (Chchd2<null>) PMID:31600778; CEC (Chchd2<null>) PMID:31799427; CEA (Chchd2<null>) PMID:31600778; 1 more | implicated via orthology, IEA based on CHCHD2 (Hsa)

Identifier: DOID:0080504
Synonyms: autosomal dominant Parkinson's disease 22; CHCHD2-RELATED CONDITION; PARK22; Parkinson disease 22, autosomal dominant
Parent terms: is a autosomal dominant disease; is a late onset Parkinson's disease
